Pgr (progesterone receptor) (part 1 of 4)
Mus musculus, TFLink, small- and large-scale evidence

Targets (10941):
1110004F10Rik, 1700001O22Rik, 1700056E22Rik, 1700064H15Rik, 1810010H24Rik, 1810024B03Rik, 1810062G17Rik, 2010109A12Rik, 2010315B03Rik, 2200002D01Rik, 2210016L21Rik, 2310009B15Rik, 2310022A10Rik, 2310033P09Rik, 2310034G01Rik, 2310057M21Rik, 2310061I04Rik, 2410002F23Rik, 2510039O18Rik, 2610021A01Rik, 2700049A03Rik, 2810021J22Rik, 3110001I22Rik, 3110070M22Rik, 3300002I08Rik,
3425401B19Rik, 4833439L19Rik, 4930503B20Rik, 4930519G04Rik, 4930519P11Rik, 4930523C07Rik, 4930524J08Rik, 4930535I16Rik, 4930555F03Rik, 4930558K02Rik, 4930583I09Rik, 4931422A03Rik, 4933415A04Rik, 4933424G06Rik, 4933427D14Rik, 4933430I17Rik, 5330417H12Rik, 6030469F06Rik, 6430548M08Rik, 6430550D23Rik, 6820408C15Rik, 9130008F23Rik, 9130213A22Rik, 9130230L23Rik, 9230109A22Rik,
9230112D13Rik, 9430015G10Rik, 9530068E07Rik, A130057D12Rik, A330017A19Rik, A430033K04Rik, A4galt, A530016L24Rik, A630023A22Rik, A730049H05Rik, A730061H03Rik, A830005F24Rik, A930002H24Rik, A930003A15Rik, A930004D18Rik, A930033H14Rik, AA474408, AA986860, Aaas, Aacs, Aagab, Aak1, Aamdc, Aamp, Aar2,
Aars1, Aars2, Aarsd1, Aasdh, Aasdhppt, Aass, Aatf, Aatk, AB124611, Abat, Abca1, Abca14, Abca17, Abca2, Abca3, Abca4, Abca5, Abca6, Abca7, Abca8b, Abcb10, Abcb1b, Abcb4, Abcb5, Abcb6,
Abcb7, Abcb8, Abcb9, Abcc1, Abcc10, Abcc3, Abcc4, Abcd3, Abcd4, Abce1, Abcf1, Abcf2, Abcf3, Abhd10, Abhd11, Abhd12, Abhd13, Abhd14a, Abhd14b, Abhd16a, Abhd17a, Abhd17b, Abhd17c, Abhd18, Abhd2,
Abhd3, Abhd4, Abhd5, Abhd8, Abi1, Abi2, Abi3bp, Abitram, Abl1, Abl2, Ablim1, Ablim2, Abo, Abr, Abracl, Abraxas1, Abraxas2, Abt1, Abtb1, Abtb2, Abtb3, Acaa1a, Acaa2, Acaca, Acacb,
Acad10, Acad11, Acad12, Acad8, Acad9, Acadl, Acadm, Acads, Acadsb, Acap2, Acap3, Acat1, Acat2, Acbd3, Acbd4, Acbd5, Acbd6, Accs, Ace, Acer1, Acer2, Acer3, Acin1, Ackr3, Acly,
Acmsd, Aco1, Acot1, Acot12, Acot13, Acot2, Acot6, Acot7, Acot8, Acot9, Acox1, Acox2, Acox3, Acp2, Acp5, Acp6, Acrbp, Acsbg1, Acsf2, Acsf3, Acsl1, Acsl3, Acsl4, Acsl6, Acss2,
Actb, Actg1, Actl6a, Actn1, Actn2, Actn3, Actn4, Actr10, Actr1b, Actr2, Actr3, Actr3b, Actr6, Actr8, Acvr1, Acvr1b, Acvr2a, Acvr2b, Acy1, Acy3, Acyp1, Ada, Adam10, Adam11, Adam12,
Adam15, Adam17, Adam19, Adam23, Adam33, Adam8, Adamts1, Adamts10, Adamts14, Adamts15, Adamts17, Adamts2, Adamts3, Adamts5, Adamts6, Adamts7, Adamts9, Adamtsl2, Adamtsl5, Adap2, Adar, Adarb1, Adarb2, Adck1, Adck2,
Adck5, Adcy10, Adcy7, Adcy9, Add1, Add3, Adgra1, Adgra2, Adgra3, Adgrd1, Adgre5, Adgrf2, Adgrf4, Adgrg1, Adgrl1, Adgrl2, Adh1, Adh4, Adh5, Adh6a, Adh7, Adipor1, Adipor2, Adk, Adnp,
Adnp2, Ado, Adora2b, Adprh, Adprm, Adprs, Adra1a, Adra1d, Adrb1, Adrb2, Adrm1, Adsl, Adss2, Aebp2, Aen, Afap1, Afap1l1, Afap1l2, Afdn, Aff1, Aff4, Afg1l, Afg2a, Afg3l1, Afg3l2,
Afmid, Aftph, Aga, Agap1, Agap3, Agbl3, Agbl4, Agbl5, Agfg1, Agfg2, Aggf1, Agk, Agl, Agmo, Ago1, Ago2, Ago3, Ago4, Agpat1, Agpat2, Agpat3, Agpat4, Agpat5, Agps, Agrn,
Agtpbp1, Agtr1a, Agtrap, Ahctf1, Ahcyl1, Ahcyl2, Ahdc1, Ahi1, Ahnak, Ahsa1, Ahsa2, Ahsg, AI987944, Aicda, Aida, Aif1l, Aifm1, Aig1, Aimp1, Aimp2, Aip, Aire, Airim, Ajm1, Ajuba,
Ak1, Ak4, Ak6, Ak9, Akain1, Akap1, Akap11, Akap13, Akap17b, Akap7, Akap8, Akap8l, Akip1, Akirin1, Akirin2, Aknad1, Akr1a1, Akr1b1, Akr1b10, Akr1b7, Akr1c13, Akr1c14, Akr1c19, Akr1e1, Akr7a5,
Akt1, Akt1s1, Akt2, Akt3, Aktip, Alad, Alas1, Alas2, Alcam, Aldh16a1, Aldh18a1, Aldh1a1, Aldh1a3, Aldh1a7, Aldh1l2, Aldh2, Aldh3a1, Aldh3a2, Aldh3b1, Aldh3b2, Aldh4a1, Aldh7a1, Aldh9a1, Aldoa, Aldoc,
Alg1, Alg10, Alg11, Alg12, Alg13, Alg14, Alg2, Alg3, Alg5, Alg6, Alg8, Alg9, Alkbh1, Alkbh2, Alkbh3, Alkbh4, Alkbh5, Alkbh6, Alkbh7, Alms1, Aloxe3, Alpk3, Als2, Als2cl, Alx1,
Alyref, Alyref2, Amacr, Ambra1, Amd1, Amdhd1, Amdhd2, Amer1, Amfr, Amigo2, Amigo3, Ammecr1, Ammecr1l, Amn1, Amot, Amotl1, Amotl2, Ampd2, Ampd3, Amt, Amy1, Amz2, Anapc1, Anapc10, Anapc11,
Anapc13, Anapc16, Anapc2, Anapc4, Anapc5, Anapc7, Ang, Angel1, Angel2, Angpt1, Angpt4, Angptl1, Angptl2, Angptl3, Angptl4, Angptl6, Angptl8, Ank2, Ank3, Ankef1, Ankfy1, Ankib1, Ankle1, Ankle2, Ankmy2,
Ankra2, Ankrd1, Ankrd10, Ankrd12, Ankrd13a, Ankrd13c, Ankrd16, Ankrd17, Ankrd2, Ankrd22, Ankrd23, Ankrd24, Ankrd26, Ankrd28, Ankrd33b, Ankrd35, Ankrd37, Ankrd39, Ankrd40, Ankrd42, Ankrd44, Ankrd46, Ankrd50, Ankrd52, Ankrd54,
Ankrd55, Ankrd9, Anks1, Anks3, Anks6, Ankzf1, Anln, Ano5, Ano6, Ano8, Ano9, Anp32a, Anp32b, Anp32e, Anpep, Antxr1, Antxr2, Anxa1, Anxa11, Anxa2, Anxa3, Anxa4, Anxa5, Anxa6, Anxa7,
Anxa8, Aox1, Aox4, Ap1ar, Ap1b1, Ap1g1, Ap1g2, Ap1m1, Ap1s1, Ap1s2, Ap2a2, Ap2b1, Ap2m1, Ap2s1, Ap3b1, Ap3d1, Ap3m1, Ap3s1, Ap3s2, Ap4b1, Ap4e1, Ap4m1, Ap5m1, Ap5s1, Ap5z1,
Apaf1, Apba1, Apba3, Apbb1, Apbb2, Apbb3, Apc, Apcdd1, Apeh, Apela, Apex1, Apex2, Aph1a, Aph1b, Aph1c, Api5, Aplf, Aplp2, Apmap, Apobec1, Apobec3, Apol6, Apoo, Apool, App,
Appbp2, Appl1, Appl2, Aprt, Aptx, Aqp1, Aqp3, Aqp9, Aqr, Araf, Arap1, Arb2a, Arc, Arcn1, Areg, Arel1, Arf1, Arf2, Arf3, Arf4, Arf6, Arfgap1, Arfgap2, Arfgap3, Arfgef1,
Arfgef2, Arfip1, Arfrp1, Arg1, Arg2, Arglu1, Arhgap1, Arhgap10, Arhgap11a, Arhgap12, Arhgap17, Arhgap18, Arhgap21, Arhgap22, Arhgap23, Arhgap24, Arhgap26, Arhgap27, Arhgap28, Arhgap29, Arhgap30, Arhgap32, Arhgap33, Arhgap35, Arhgap39,
Arhgap4, Arhgap40, Arhgap42, Arhgap6, Arhgap9, Arhgdia, Arhgdib, Arhgef1, Arhgef10, Arhgef10l, Arhgef12, Arhgef16, Arhgef17, Arhgef18, Arhgef19, Arhgef2, Arhgef26, Arhgef28, Arhgef3, Arhgef38, Arhgef39, Arhgef40, Arhgef5, Arhgef6, Arhgef7,
Arhgef9, Arid1a, Arid1b, Arid2, Arid3a, Arid3b, Arid4a, Arid4b, Arid5a, Arih1, Arih2, Ark2c, Ark2n, Arl1, Arl10, Arl14ep, Arl15, Arl16, Arl2, Arl2bp, Arl3, Arl4a, Arl4c, Arl4d, Arl5b,
Arl6, Arl6ip1, Arl6ip5, Arl6ip6, Arl8a, Arl8b, Armc1, Armc10, Armc2, Armc6, Armc7, Armc8, Armc9, Armcx3, Armcx5, Armh1, Armh3, Arnt, Arpc1a, Arpc1b, Arpc2, Arpc3, Arpc4, Arpc5, Arpc5l,
Arpin, Arrb1, Arrb2, Arrdc1, Arrdc2, Arrdc3, Arrdc4, Arsa, Arsb, Arsg, Arsk, Art4, Arv1, Arvcf, Arx, As3mt, Asah1, Asap1, Asap2, Asb1, Asb13, Asb15, Asb3, Asb4, Asb6,
Asb7, Asb8, Ascc1, Ascc2, Ascc3, Ascl5, Asf1a, Asgr2, Ash1l, Ash2l, Asic5, Asl, Asns, Asnsd1, Asph, Asphd1, Aspm, Aspn, Aspscr1, Asrgl1, Ass1, Aste1, Asxl1, Asxl2, Atad1,
Atad2, Atad2b, Atad3a, Atad5, Atat1, Ate1, Atf1, Atf2, Atf3, Atf5, Atf6, Atf7, Atf7ip, Atf7ip2, Atg10, Atg101, Atg12, Atg13, Atg14, Atg16l1, Atg16l2, Atg2a, Atg2b, Atg3, Atg4b,
Atg4c, Atg4d, Atg5, Atg7, Atg9a, Atg9b, Atic, Atl1, Atl2, Atl3, Atm, Atmin, Atn1, Atoh1, Atosa, Atosb, Atox1, Atp10d, Atp11b, Atp11c, Atp13a1, Atp13a2, Atp13a3, Atp13a4, Atp13a5,
Atp1a1, Atp1a3, Atp1b1, Atp1b3, Atp23, Atp2a2, Atp2b1, Atp2b2, Atp2b4, Atp2c1, Atp2c2, Atp4a, Atp5f1a, Atp5f1b, Atp5f1c, Atp5f1d, Atp5f1e, Atp5if1, Atp5mc1, Atp5mc2, Atp5mc3, Atp5me, Atp5mf, Atp5mg, Atp5mj,
Atp5pb, Atp5pd, Atp5pf, Atp6ap2, Atp6v0a1, Atp6v0a2, Atp6v0a4, Atp6v0b, Atp6v0c, Atp6v0d2, Atp6v1a, Atp6v1b1, Atp6v1b2, Atp6v1c1, Atp6v1d, Atp6v1e1, Atp6v1f, Atp6v1g1, Atp6v1g2, Atp6v1h, Atp7a, Atp7b, Atp8a1, Atp8b1, Atp8b2,
Atp8b3, Atp8b5, Atp9a, Atp9b, Atpaf1, Atpaf2, Atpsckmt, Atr, Atraid, Atrip, Atrn, Atrnl1, Atxn1, Atxn10, Atxn1l, Atxn2, Atxn2l, Atxn3, Atxn7l1, Atxn7l2, Atxn7l3, Atxn7l3b, AU040320, AU041133, Auh,
Aup1, Aurka, Aurkaip1, Aurkb, Auts2, Aven, Avil, Avl9, Avpi1, AW554918, Axdnd1, Axin1, Axin2, Axl, Azi2, Azin1, Azin2, B230217C12Rik, B2m, B3galnt2, B3galt2, B3galt4, B3galt6, B3gat1, B3gat3,
B3gnt7, B4galnt1, B4galnt3, B4galt1, B4galt3, B4galt5, B4galt7, B4gat1, B9d1, Baalc, Baat, Babam1, Babam2, Bacc1, Bace1, Bace2, Bach1, Bach2, Bad, Bag1, Bag3, Bag4, Bag5, Bag6, Bahcc1,
Bahd1, Baiap2, Bak1, Bambi, Banf1, Bank1, Banp, Bap1, Bard1, Barhl1, Basp1, Batf2, Bax, Baz1a, Baz1b, Baz2b, BB014433, Bbc3, Bbip1, Bbof1, Bbox1, Bbs1, Bbs10, Bbs12, Bbs4,
Bbs5, Bbs7, Bbs9, Bbx, BC016579, BC024978, BC025920, BC029722, BC049762, Bcap29, Bcar3, Bcas1, Bcas2, Bcas3, Bcat1, Bcat2, Bccip, Bcdin3d, Bche, Bckdha, Bckdhb, Bckdk, Bcl10, Bcl11a, Bcl2l1,
Bcl2l11, Bcl2l12, Bcl2l14, Bcl2l2, Bcl3, Bcl6, Bcl7a, Bcl7b, Bcl7c, Bcl9, Bclaf3, Bcor, Bcorl1, Bcs1l, Bdh1, Bdkrb1, Bdp1, Bean1, Becn1, Bend3, Bend4, Bend5, Best1, Bet1, Bet1l,
Bfar, Bfsp1, Bfsp2, Bglap, Bhlhe40, Bhlhe41, Bhmt, Bicd1, Bicd2, Bicdl1, Bicdl2, Bicra, Bid, Bin1, Bin2, Bin3, Birc2, Birc3, Birc5, Birc6, Bivm, Blcap, Blm, Blmh, Bloc1s1,
Bloc1s2, Bloc1s3, Bloc1s4, Bloc1s5, Bloc1s6, Bltp3b, Blvra, Blvrb, Blzf1, Bmal1, Bmf, Bmi1, Bmp1, Bmp2k, Bmp3, Bmper, Bmpr1a, Bmpr1b, Bmpr2, Bms1, Bmyc, Bnc2, Bnip1, Bnip2, Bnip3,
Bnip3l, Bod1, Bod1l, Bok, Bola1, Bola2, Bola3, Bop1, Borcs5, Borcs6, Borcs7, Borcs8, Bpgm, Bphl, Bpifa1, Bpifb5, Bpifc, Bpnt1, Bptf, Braf, Brap, Brat1, Brca1, Brca2, Brcc3,
Brd1, Brd10, Brd2, Brd3, Brd4, Brd7, Brd8, Brd8dc, Brf1, Brf2, Bri3bp, Bricd5, Brip1, Brix1, Brme1, Brms1, Brms1l, Brox, Brpf1, Brpf3, Brsk1, Brsk2, Brwd1, Brwd3, Bscl2,
Bsdc1, Bsg, Bsn, Bst1, Bst2, Btaf1, Btbd1, Btbd10, Btbd16, Btbd19, Btbd2, Btbd3, Btbd7, Btbd8, Btbd9, Btd, Btf3, Btf3l4, Btg1, Btg2, Btg3, Btrc, Bub1, Bub1b, Bub3,
Bud13, Bud23, Bud31, Bysl, Bzw1, Bzw2, C1d, C1galt1, C1qbp, C1qc, C1ql1, C1qtnf1, C1qtnf12, C1qtnf5, C1ra, C1rb, C1rl, C1s1, C2cd2, C2cd2l, C2cd3, C2cd4c, C2cd5, C3, C730034F03Rik,
C8b, C8g, Ca1, Ca11, Ca12, Ca13, Ca5b, Ca7, Caap1, Cab39, Cab39l, Cabin1, Cables2, Cabp1, Cabyr, Cacfd1, Cachd1, Cacna1c, Cacna1g, Cacna1h, Cacna2d1, Cacnb3, Cacnb4, Cacng2, Cacng3,
Cacng4, Cactin, Cacul1, Cad, Cadm1, Cage1, Calcoco1, Calcrl, Cald1, Calhm2, Calhm5, Calm1, Calm2, Calm3, Calr, Calr3, Calr4, Calu, Camk1, Camk1d, Camk2a, Camk2b, Camk2d, Camk2g, Camk2n1,
Camkk1, Camkk2, Camkmt, Caml, Camp, Camsap1, Camsap2, Camta1, Cand1, Cant1, Canx, Cap1, Capn1, Capn10, Capn13, Capn15, Capn2, Capn3, Capn5, Capn7, Capn8, Capns1, Caprin1, Caprin2, Capsl,
Capza1, Capza2, Capza3, Capzb, Card10, Card11, Card14, Card19, Card6, Carf, Carhsp1, Carinh, Carm1, Carmil1, Cars1, Cars2, Casc3, Cask, Caskin2, Casp1, Casp12, Casp16, Casp2, Casp4, Casp6,
Casq1, Casq2, Cast, Castor1, Castor2, Casz1, Catip, Catsper2, Catsperd, Catspere2, Catsperg1, Cav1, Cav2, Cavin2, Cbarp, Cbfa2t2, Cbfb, Cbl, Cblb, Cblc, Cbll1, Cbln1, Cbln3, Cbr1, Cbr4,
Cbs, Cbx1, Cbx2, Cbx4, Cbx5, Cbx6, Cbx7, Cbx8, Cby1, Cc2d1a, Cc2d1b, Cc2d2a, Ccar1, Ccar2, Ccdc102a, Ccdc107, Ccdc112, Ccdc117, Ccdc12, Ccdc120, Ccdc122, Ccdc124, Ccdc126, Ccdc127, Ccdc134,
Ccdc136, Ccdc137, Ccdc138, Ccdc14, Ccdc141, Ccdc146, Ccdc148, Ccdc15, Ccdc150, Ccdc157, Ccdc159, Ccdc160, Ccdc162, Ccdc163, Ccdc167, Ccdc170, Ccdc171, Ccdc174, Ccdc18, Ccdc181, Ccdc186, Ccdc191, Ccdc192, Ccdc22, Ccdc25,
Ccdc28a, Ccdc28b, Ccdc30, Ccdc32, Ccdc34, Ccdc38, Ccdc40, Ccdc43, Ccdc47, Ccdc50, Ccdc51, Ccdc57, Ccdc59, Ccdc6, Ccdc61, Ccdc62, Ccdc63, Ccdc66, Ccdc68, Ccdc70, Ccdc71, Ccdc73, Ccdc77, Ccdc8, Ccdc83,
Ccdc85b, Ccdc85c, Ccdc86, Ccdc87, Ccdc88a, Ccdc88c, Ccdc89, Ccdc9, Ccdc90b, Ccdc92, Ccdc93, Ccdc97, Ccdc9b, Cchcr1, Ccin, Cck, Ccl11, Ccl2, Ccl25, Ccl6, Ccl9, Ccm2, Ccn1, Ccn2, Ccn5,
Ccna2, Ccnb1, Ccnb2, Ccnc, Ccnd1, Ccnd2, Ccnd3, Ccndbp1, Ccne1, Ccne2, Ccnf, Ccng1, Ccng2, Ccnh, Ccni, Ccnj, Ccnjl, Ccnk, Ccnl1, Ccnl2, Ccno, Ccnq, Ccnt1, Ccnt2, Ccny,
Ccnyl1, Ccp110, Ccpg1, Ccr9, Ccs, Ccsap, Ccser2, Cct4, Cct5, Cct6b, Cct7, Cct8, Ccz1, Cd14, Cd151, Cd164, Cd164l2, Cd248, Cd24a, Cd27, Cd276, Cd2ap, Cd2bp2, Cd300ld3, Cd320,
Cd33, Cd34, Cd36, Cd37, Cd40, Cd46, Cd47, Cd53, Cd59a, Cd59b, Cd63, Cd68, Cd81, Cd82, Cd9, Cd93, Cd99l2, Cda, Cdadc1, Cdan1, Cdc123, Cdc14a, Cdc14b, Cdc16, Cdc20,
Cdc23, Cdc25a, Cdc25c, Cdc26, Cdc27, Cdc34, Cdc37, Cdc40, Cdc42, Cdc42bpa, Cdc42bpb, Cdc42bpg, Cdc42ep4, Cdc42ep5, Cdc42se1, Cdc42se2, Cdc50a, Cdc50b, Cdc5l, Cdc6, Cdc7, Cdc73, Cdca2, Cdca3, Cdca4,
Cdca5, Cdca7, Cdca8, Cdcp1, Cdh1, Cdh13, Cdh16, Cdh17, Cdh2, Cdh24, Cdh3, Cdh5, Cdip1, Cdipt, Cdiptos, Cdk1, Cdk10, Cdk12, Cdk13, Cdk14, Cdk15, Cdk16, Cdk17, Cdk19, Cdk2,
Cdk2ap1, Cdk2ap2, Cdk4, Cdk5, Cdk5r1, Cdk5r2, Cdk5rap1, Cdk5rap2, Cdk5rap3, Cdk8, Cdk9, Cdkal1, Cdkl3, Cdkl5, Cdkn1a, Cdkn1b, Cdkn2aip, Cdkn2b, Cdkn2c, Cdkn2d, Cdkn3, Cdnf, Cdo1, Cdon, Cdpf1,
Cdr2, Cdr2l, Cds1, Cds2, Cdt1, Cdv3, Cdyl, Cdyl2, Cebpa, Cebpb, Cebpd, Cebpg, Cebpz, Cebpzos, Cecr2, Celf1, Celf2, Celf4, Celf6, Celsr2, Celsr3, Cemip, Cemip2, Cenatac, Cenpa,
Cenpb, Cenpc1, Cenpe, Cenpf, Cenpi, Cenpk, Cenpl, Cenpo, Cenpp, Cenps, Cenpt, Cenpu, Cenpv, Cenpw, Cenpx, Cep104, Cep112, Cep120, Cep126, Cep128, Cep135, Cep152, Cep162, Cep164, Cep170,
Cep170b, Cep19, Cep192, Cep20, Cep250, Cep290, Cep350, Cep44, Cep55, Cep57l1, Cep63, Cep68, Cep70, Cep76, Cep83, Cep85, Cep89, Cep95, Cept1, Cercam, Cerk, Cers1, Cers2, Cers3, Cers5,
Cers6, Cert1, Ces1d, Ces1f, Cetn2, Cetn4, Cfap119, Cfap126, Cfap144, Cfap157, Cfap184, Cfap20, Cfap210, Cfap251, Cfap298, Cfap299, Cfap300, Cfap36, Cfap410, Cfap44, Cfap45, Cfap46, Cfap52, Cfap53, Cfap54,
Cfap57, Cfap61, Cfap65, Cfap69, Cfap77, Cfap97, Cfap97d1, Cfdp1, Cfh, Cfl1, Cfl2, Cflar, Cgas, Cggbp1, Cgnl1, Cgref1, Cgrrf1, Chac1, Chac2, Chadl, Chaf1a, Chaf1b, Champ1, Chchd1, Chchd2,
Chchd2l2, Chchd3, Chchd4, Chchd5, Chchd6, Chchd7, Chd1, Chd1l, Chd2, Chd3, Chd4, Chd6, Chd7, Chd8, Chd9, Chdh, Chek1, Chek2, Cherp, Chic1, Chid1, Chka, Chkb, Chmp1a, Chmp2a,
Chmp2b, Chmp3, Chmp4b, Chmp4c, Chmp5, Chmp6, Chmp7, Chn1, Chn2, Chordc1, Chp1, Chpf, Chpf2, Chpt1, Chst11, Chst12, Chst15, Chst2, Chst8, Chsy1, Chsy3, Chtf8, Chtop, Chuk, Churc1,
Ciao1, Ciao2a, Ciao2b, Ciao3, Ciapin1, Ciart, Cib1, Cib2, Cib4, Cibar1, Cic, Cidea, Cideb, Cidec, Cilk1, Cimap1d, Cimip2c, Cimip3, Cimip5, Cinp, Cip2a, Cipc, Cirbp, Cirsr, Cisd1,
Cisd2, Cisd3, Cish, Cited1, Cited2, Cited4, Ciz1, Ckap2, Ckap2l, Ckap4, Ckap5, Ckb, Cklf, Cks1b, Cks2, Clasp1, Clasrp, Clba1, Clca1, Clca3a1, Clca3a2, Clca3b, Clcc1, Clcn2, Clcn3,
Clcn4, Clcn5, Clcn6, Clcn7, Cldn1, Cldn10, Cldn12, Cldn15, Cldn16, Cldn2, Cldn23, Cldn3, Cldn34c1, Cldn4, Cldn7, Cldn8, Cldnd1, Clec12a, Clec16a, Clec2d, Clec3b, Clec4a3, Clic1, Clic3, Clic4,
Clint1, Clip1, Clip2, Clip3, Clk1, Clk2, Clk4, Cln3, Cln6, Cln8, Clns1a, Clock, Clp1, Clpb, Clpp, Clptm1, Clpx, Clta, Cltb, Cltc, Clu, Cluh, Clvs2, Clybl, Cmah,
Cmas, Cmc1, Cmc2, Cmc4, Cmip, Cmpk1, Cmpk2, Cmss1, Cmtm1, Cmtm2a, Cmtm3, Cmtm4, Cmtm6, Cmtm7, Cmtm8, Cmtr1, Cmtr2, Cnbd2, Cnbp, Cndp1, Cndp2, Cnep1r1, Cnga4, Cngb1, Cnih1,
Cnih3, Cnih4, Cnksr1, Cnksr3, Cnn3, Cnnm2, Cnnm3, Cnnm4, Cnot1, Cnot10, Cnot11, Cnot12, Cnot2, Cnot4, Cnot6, Cnot6l, Cnot7, Cnot8, Cnot9, Cnp, Cnppd1, Cnpy3, Cnpy4, Cnr1, Cnr2,
Cnst, Cntd1, Cntfr, Cntln, Cntn4, Cntnap1, Cntnap2, Cntnap5c, Cntrl, Cntrob, Coa3, Coa4, Coa5, Coa6, Coa7, Coa8, Coasy, Cobl, Cobll1, Coch, Cog1, Cog2, Cog3, Cog4, Cog5,
Cog6, Cog7, Cog8, Coil, Col12a1, Col13a1, Col16a1, Col18a1, Col1a1, Col1a2, Col23a1, Col24a1, Col27a1, Col28a1, Col3a1, Col4a1, Col4a2, Col6a2, Col6a3, Col6a4, Col6a5, Col7a1, Col9a3, Colec12, Colgalt1,
Colgalt2, Commd1, Commd10, Commd1b, Commd2, Commd3, Commd4, Commd5, Commd6, Commd7, Commd8, Commd9, Comt, Comtd1, Cop1, Copa, Copb1, Copb2, Cope, Copg1, Copg2, Cops2, Cops3, Cops4, Cops5,
Cops6, Cops7a, Cops7b, Cops8, Cops9, Copz1, Coq10b, Coq2, Coq3, Coq4, Coq5, Coq6, Coq8a, Coq8b, Coq9, Coro1b, Coro1c, Coro2a, Coro2b, Coro6, Coro7, Cotl1, Cox14, Cox15, Cox16,
Cox18, Cox19, Cox20, Cox4i1, Cox5a, Cox5b, Cox5b-ps, Cox6a1, Cox6b1, Cox6b2, Cox6c, Cox7a1, Cox7a2, Cox7a2l, Cox7c, Coxfa4, Cp, Cpap, Cpd, Cpe, Cpeb1, Cpeb2, Cpeb3, Cpeb4, Cped1,
Cplane1, Cplane2, Cpm, Cpne1, Cpne2, Cpne3, Cpox, Cpped1, Cpq, Cpsf1, Cpsf2, Cpsf3, Cpsf4, Cpsf6, Cpsf7, Cpt1c, Cpt2, Cptp, Cpz, Cracdl, Cracr2b, Cradd, Cramp1, Crat, Crbn,
Crcp, Creb1, Creb3, Creb3l1, Creb3l2, Creb5, Crebl2, Crebzf, Creg1, Creld1, Creld2, Crem, Crim1, Crip1, Crip2, Cript, Crispld2, Crk, Crkl, Crlf2, Crls1, Crnkl1, Crocc, Crocc2, Crot,
Crp, Crppa, Crtc1, Crtc2, Crtc3, Cry1, Cry2, Crybb1, Crybb3, Crybg1, Crybg2, Cryl1, Crym, Cryz, Cryzl1, Cs, Csde1, Cse1l, Csf1, Csf2rb, Csf3, Csgalnact2, Csk, Csn1s1, Csn1s2a,
Csn2, Csn3, Csnk1a1, Csnk1d, Csnk1e, Csnk1g1, Csnk1g2, Csnk1g3, Csnk2a1, Csnk2a2, Cspg4, Cspg4b, Cspp1, Csrnp2, Csrnp3, Csrp1, Csrp2, Cst3, Cst8, Cstad, Cstb, Cstf2, Cstf2t, Cstf3, Ct55,
Ctbp1, Ctbp2, Ctbs, Ctc1, Ctcf, Ctdnep1, Ctdp1, Ctdsp1, Ctdsp2, Ctdspl, Ctdspl2, Ctf1, Cth, Ctif, Ctla2a, Ctla2b, Ctnna1, Ctnna3, Ctnnal1, Ctnnb1, Ctnnbl1, Ctnnd1, Ctps1, Ctps2, Ctr9,
Ctsa, Ctsb, Ctsc, Ctsd, Ctsf, Ctsh, Ctsl, Ctso, Ctsz, Cttn, Cttnbp2nl, Ctu1, Ctu2, Ctxn1, Cuedc1, Cuedc2, Cul1, Cul2, Cul3, Cul4a, Cul4b, Cul5, Cul7, Cul9, Cuta,
Cutal, Cutc, Cux1, Cux2, Cwc15, Cwc22, Cwc25, Cwc27, Cwf19l1, Cwf19l2, Cx3cl1, Cxadr, Cxcl1, Cxcl17, Cxcr4, Cxxc1, Cxxc4, Cxxc5, Cyb561, Cyb561a3, Cyb561d1, Cyb561d2, Cyb5a, Cyb5b, Cyb5d1,
Cyb5d2, Cyb5r1, Cyb5r3, Cyb5r4, Cyb5rl, Cyc1, Cycs, Cyfip1, Cyp19a1, Cyp1b1, Cyp20a1, Cyp24a1, Cyp27b1, Cyp2b19, Cyp2f2, Cyp2j11, Cyp2j6, Cyp2j9, Cyp2s1, Cyp2t4, Cyp2u1, Cyp39a1, Cyp3a57, Cyp4b1, Cyp4f13,
Cyp4v3, Cyp51, Cyren, Cyria, Cyrib, Cysrt1, Cystm1, Cyth1, Cyth2, Cyth3, Cyth4, Cytip, Czib, D130052B06Rik, D16Ertd472e, D2hgdh, D3Ertd751e, D5Ertd579e, D630036H23Rik, D630039A03Rik, D7Ertd443e, D8Ertd738e, D930020B18Rik, D930048N14Rik, Daam1,
Daam2, Dab2, Dab2ip, Dach1, Dact1, Dact2, Dact3, Dad1, Dag1, Dagla, Daglb, Dalrd3, Dap, Dap3, Dapk1, Dapk2, Dapk3, Dapl1, Dapp1, Dars1, Dars2, Daxx, Dazap1, Dbf4, Dbh,
Dbi, Dbil5, Dbn1, Dbp, Dbr1, Dbt, Dcaf1, Dcaf10, Dcaf11, Dcaf12, Dcaf13, Dcaf15, Dcaf17, Dcaf4, Dcaf5, Dcaf6, Dcaf8, Dcakd, Dcbld2, Dcdc2a, Dck, Dclk1, Dclk2, Dclre1a, Dclre1b,
Dclre1c, Dcn, Dcp1a, Dcp1b, Dcp2, Dcph1, Dctd, Dctn1, Dctn2, Dctn3, Dctn4, Dctn5, Dctn6, Dctpp1, Dcun1d1, Dcun1d3, Dcun1d4, Dcun1d5, Dcxr, Dda1, Ddb1, Ddc, Ddhd1, Ddhd2, Ddi2,
Ddias, Ddit3, Ddit4, Ddit4l, Ddo, Ddost, Ddr1, Ddrgk1, Ddx10, Ddx17, Ddx18, Ddx19a, Ddx19b, Ddx20, Ddx21, Ddx23, Ddx24, Ddx25, Ddx27, Ddx31, Ddx39a, Ddx39b, Ddx3x, Ddx41, Ddx42,
Ddx43, Ddx46, Ddx47, Ddx49, Ddx50, Ddx51, Ddx52, Ddx55, Ddx56, Ddx59, Deaf1, Decr1, Decr2, Dedd, Dedd2, Def6, Def8, Defb1, Defb14, Defb45, Degs1, Dek, Dele1, Dennd10, Dennd11,
Dennd1a, Dennd1b, Dennd2b, Dennd2c, Dennd2d, Dennd3, Dennd4a, Dennd4b, Dennd4c, Dennd5a, Dennd6a, Dennd6b, Denr, Depdc1b, Depdc5, Depdc7, Depp1, Deptor, Dera, Derl1, Derl2, Derpc, Des, Desi1, Desi2,
Det1, Dexi, Dffb, Dgat1, Dgat2, Dgcr6, Dgcr8, Dgkd, Dgke, Dgki, Dgkq, Dgkz, Dglucy, Dguok, Dhcr24, Dhcr7, Dhdds, Dhdh, Dhfr, Dhodh, Dhps, Dhrs11, Dhrs13, Dhrs3, Dhrs7,
Dhrs7b, Dhrs9, Dhx15, Dhx16, Dhx29, Dhx30, Dhx32, Dhx33, Dhx34, Dhx35, Dhx36, Dhx37, Dhx38, Dhx40, Dhx58, Dhx8, Dhx9, Diablo, Diaph1, Diaph3, Dicer1, Dido1, Dimt1, Dio2, Dip2a,
Dip2b, Dip2c, Dipk1a, Dipk1b, Dipk2a, Diras2, Dis3, Dis3l, Dis3l2, Disc1, Disp1, Disp2, Dixdc1, Dkc1, Dkkl1, Dlat, Dlc1, Dld, Dlg1, Dlg3, Dlg5, Dlgap1, Dlgap4, Dlgap5, Dll1,
Dll3, Dlst, Dlx1, Dlx4, Dlx5, Dmac1, Dmac2, Dmac2l, Dmap1, Dmp1, Dmrt2, Dmtf1, Dmwd, Dmxl1, Dmxl2, Dna2, Dnaaf1, Dnaaf10, Dnaaf11, Dnaaf19, Dnaaf3, Dnaaf4, Dnaaf5, Dnah17, Dnah5,
Dnah6, Dnah7a, Dnah8, Dnai1, Dnai3, Dnai4, Dnai7, Dnaja1, Dnaja2, Dnaja3, Dnaja4, Dnajb1, Dnajb11, Dnajb12, Dnajb13, Dnajb14, Dnajb2, Dnajb4, Dnajb5, Dnajb6, Dnajb9, Dnajc1, Dnajc10, Dnajc11, Dnajc12,
Dnajc13, Dnajc14, Dnajc15, Dnajc16, Dnajc17, Dnajc18, Dnajc19, Dnajc2, Dnajc21, Dnajc24, Dnajc25, Dnajc27, Dnajc28, Dnajc3, Dnajc30, Dnajc4, Dnajc5, Dnajc7, Dnajc8, Dnajc9, Dnal1, Dnal4, Dnali1, Dnase1l1, Dnase1l2,
Dnase2a, Dnlz, Dnm1, Dnm1l, Dnm2, Dnm3, Dnmt1, Dnmt3l, Dnpep, Dnph1, Dnttip1, Dnttip2, Doc2b, Dock1, Dock10, Dock3, Dock4, Dock6, Dock7, Dock9, Dohh, Dok2, Dok4, Dolk, Dolpp1,
Dop1a, Dop1b, Dot1l, Dpagt1, Dpcd, Dpep1, Dpep2, Dpf1, Dpf2, Dpf3, Dph1, Dph3, Dph5, Dph6, Dph7, Dpm1, Dpm2, Dpm3, Dpp3, Dpp7, Dpp8, Dpp9, Dpt, Dpy19l1, Dpy19l3,
Dpy19l4, Dpy30, Dpysl2, Dpysl3, Dpysl4, Dpysl5, Dr1, Dram1, Dram2, Drap1, Draxin, Drc10, Drc11, Drc2, Drc3, Drc8, Drg1, Drg2, Drosha, Dsc2, Dsel, Dsg2, Dsn1, Dst, Dstn,
Dstyk, Dtd1, Dtd2, Dtl, Dtnb, Dtnbp1, Dtwd1, Dtwd2, Dtx2, Dtx3, Dtx3l, Dtx4, Dtymk, Duox2, Duoxa1, Duoxa2, Dus1l, Dus2, Dus4l, Dusp1, Dusp10, Dusp11, Dusp12, Dusp14, Dusp16,
Dusp18, Dusp19, Dusp22, Dusp23, Dusp28, Dusp3, Dusp4, Dusp5, Dusp6, Dusp7, Dusp8, Dut, Dvl2, Dvl3, Dym, Dync1h1, Dync1i1, Dync1i2, Dync1li1, Dync1li2, Dync2h1, Dync2i1, Dync2li1, Dynll1, Dynll2,
Dynlt1, Dynlt2b, Dynlt3, Dynlt4, Dyrk1a, Dyrk1b, Dyrk2, Dyrk3, Dysf, Dzip1, Dzip1l, Dzip3, E030025P04Rik, E030030I06Rik, E130114P18Rik, E130116L18Rik, E2f1, E2f2, E2f3, E2f4, E2f5, E2f6, E2f7, E4f1, Eaf1,
Eaf2, Eapp, Ears2, Ebag9, Ebf2, Ebf4, Ebna1bp2, Ebp, Ebpl, Ecd, Ece1, Ece2, Ech1, Echdc1, Echdc3, Echs1, Eci1, Eci2, Eci3, Ecm1, Ecpas, Ecrg4, Ecsit, Ect2, Eda,
Edar, Edc4, Eddm13, Edem1, Edem2, Edem3, Edn2, Edrf1, Eea1, Eed, Eef1a1, Eef1akmt2, Eef1akmt3, Eef1akmt4, Eef1b2, Eef1d, Eef1e1, Eef1g, Eef2, Eef2k, Eef2kmt, Eefsec, Eeig1, Eeig2, Eepd1,
Efcab11, Efcab14, Efcab3, Efcab7, Efcab9, Efcc1, Efemp2, Efhb, Efhd2, Efl1, Efna1, Efna3, Efnb2, Eftud2, Egf, Egfl7, Egln2, Egr1, Egr2, Ehbp1, Ehd1, Ehd3, Ehd4, Ehf, Ehmt1,
Ei24, Eid1, Eid2, Eid2b, Eif1, Eif1a, Eif1ad, Eif1ax, Eif1b, Eif2a, Eif2ak1, Eif2ak2, Eif2ak3, Eif2ak4, Eif2b1, Eif2b2, Eif2b3, Eif2b4, Eif2b5, Eif2d, Eif2s1, Eif2s2, Eif2s3x, Eif3a, Eif3b,
Eif3c, Eif3d, Eif3e, Eif3f, Eif3g, Eif3h, Eif3j1, Eif3j2, Eif3k, Eif3l, Eif3m, Eif4a1, Eif4a2, Eif4a3, Eif4b, Eif4e, Eif4e2, Eif4ebp1, Eif4ebp2, Eif4ebp3, Eif4enif1, Eif4g1, Eif4g2, Eif4g3, Eif4h,
Eif5, Eif5a, Eif5a2, Eif5b, Elac2, Elapor1, Elavl1, Elavl2, Elf1, Elf2, Elf3, Elf4, Elf5, Elk1, Elk3, Elk4, Ell, Ell2, Ell3, Elmo2, Elmo3, Elmod2, Elmod3, Eln, Eloa,
Elob, Eloc, Elof1, Elovl1, Elovl2, Elovl4, Elovl5, Elovl6, Elovl7, Elp1, Elp2, Elp4, Elp5, Elp6, Emc1, Emc10, Emc3, Emc7, Emc8, Emc9, Emd, Eme1, Eme2, Emg1, Emid1,
Emilin1, Eml3, Eml4, Eml5, Eml6, Emp1, Emp2, Emx2, Enah, Enc1, Endog, Endov, Eng, Engase, Enho, Enkd1, Enkur, Eno1, Enoph1, Enpp3, Enpp4, Enpp5, Entpd1, Entpd5, Entpd6,
Entpd7, Entr1, Entrep1, Entrep3, Eny2, Eogt, Eomes, Ep300, Ep400, Epas1, Epb41, Epb41l1, Epb41l2, Epb41l4b, Epb41l5, Epc1, Epc2, Epg5, Epgn, Epha1, Epha2, Epha4, Epha5, Epha7, Epha8,
Ephb2, Ephb3, Ephb4, Ephx1, Ephx2, Epm2aip1, Epn1, Epn2, Epn3, Epo, Eppin, Eprs1, Eps15l1, Eps8, Eps8l1, Eps8l2, Eral1, Erap1, Erbb2, Erbin, Erc1, Ercc1, Ercc2, Ercc3, Ercc4,
Ercc5, Ercc6, Ercc6l, Ercc6l2, Ercc8, Erfe, Erg28, Ergic1, Ergic2, Ergic3, Erh, Eri2, Eri3, Erich1, Erlec1, Erlin1, Erlin2, Erln, Ermp1, Ern1, Ero1b, Erp29, Erp44, Errfi1, Esam,
Esco1, Esco2, Esd, Esf1, Espl1, Espn, Esr1, Esrp1, Esrp2, Esrra, Esrrg, Ess2, Esyt1, Esyt2, Esyt3, Etaa1, Etf1, Etfa, Etfb, Etfdh, Etfrf1, Etl4, Etnk1, Etnk2, Ets1,
Ets2, Etv1, Etv3, Etv4, Etv5, Etv6, Eva1a, Eva1b, Eva1c, Evc2, Evi2a, Evi5, Evi5l, Evl, Evpl, Ewsr1, Exd1, Exd2, Exo1, Exo5, Exoc1, Exoc2, Exoc3, Exoc4, Exoc5,
Exoc6b, Exoc7, Exoc8, Exog, Exosc1, Exosc10, Exosc2, Exosc3, Exosc4, Exosc5, Exosc7, Exosc8, Exosc9, Exph5, Ext1, Extl1, Extl3, Eya1, Eya2, Eya3, Ezh1, Ezh2, Ezr, F11r, F13a1,
F2, F2r, F2rl1, F2rl2, F3, F8a, Fa2h, Faah, Faap100, Faap20, Faap24, Fabp12, Fabp4, Fabp5, Fads1, Fads2, Fads3, Fads6, Faf1, Faf2, Fah, Fahd1, Fahd2a, Faim, Fam107a,
Fam107b, Fam110a, Fam110c, Fam110d, Fam114a1, Fam114a2, Fam117b, Fam120a, Fam120b, Fam120c, Fam131a, Fam131b, Fam133b, Fam135a, Fam13a, Fam13b, Fam149b, Fam151b, Fam161a, Fam161b, Fam162a, Fam167a, Fam168a, Fam168b, Fam171a1,
Fam171a2, Fam174c, Fam178b, Fam180a, Fam181b, Fam185a, Fam193a, Fam193b, Fam199x, Fam204a, Fam20a, Fam20b, Fam20c, Fam216a, Fam219a, Fam219b, Fam221a, Fam221b, Fam222a, Fam222b, Fam227a, Fam227b, Fam228b, Fam229b, Fam234a,
Fam241a, Fam241b, Fam24a, Fam32a, Fam3a, Fam3b, Fam3c, Fam43a, Fam50a, Fam50b, Fam53a, Fam53b, Fam53c, Fam76a, Fam78b, Fam81a, Fam89b, Fam8a1, Fam90a1b, Fam91a1, Fam98a, Fam98b, Fam98c, Fan1, Fanca,
Fancb, Fancc, Fancd2, Fancg, Fank1, Fap, Far1, Farp1, Farp2, Fars2, Farsa, Fas, Fasn, Fastk, Fastkd1, Fastkd2, Fastkd3, Fastkd5, Fat1, Fate1, Fau, Fbh1, Fbl, Fbln5, Fbn1,
Fbp1, Fbp2, Fbrsl1, Fbxl12, Fbxl13, Fbxl14, Fbxl15, Fbxl17, Fbxl18, Fbxl19, Fbxl20, Fbxl3, Fbxl5, Fbxl6, Fbxl7, Fbxl8, Fbxl9, Fbxo10, Fbxo11, Fbxo16, Fbxo2, Fbxo21, Fbxo22, Fbxo24, Fbxo25,
Fbxo28, Fbxo3, Fbxo30, Fbxo31, Fbxo32, Fbxo33, Fbxo34, Fbxo36, Fbxo38, Fbxo4, Fbxo42, Fbxo44, Fbxo45, Fbxo46, Fbxo47, Fbxo48, Fbxo5, Fbxo6, Fbxo7, Fbxo8, Fbxo9, Fbxw10, Fbxw11, Fbxw17, Fbxw2,
Fbxw4, Fbxw5, Fbxw7, Fbxw8, Fbxw9, Fcf1, Fcgr3, Fcgrt, Fcho2, Fchsd1, Fchsd2, Fcor, Fcsk, Fdft1, Fdx1, Fdx2, Fdxacb1, Fdxr, Fech, Fem1a, Fem1b, Fen1, Fer1l4, Fermt1, Fermt2,
Ferry3, Fetub, Fez2, Fezf1, Fgd1, Fgd2, Fgd3, Fgd4, Fgd6, Fgf1, Fgf2, Fgf20, Fgf22, Fgfbp1, Fgfr1, Fgfr1op2, Fgfr2, Fgfrl1, Fgg, Fggy, Fgl2, Fh1, Fhad1, Fhdc1, Fhip1b,
Fhip2a, Fhip2b, Fhit, Fhl2, Fhl4, Fhod1, Fhod3, Fibin, Fibp, Fig4, Fignl1, Filip1, Filip1l, Fimp1, Fip1l1, Fis1, Fitm2, Fiz1, Fkbp11, Fkbp14, Fkbp15, Fkbp1a, Fkbp2, Fkbp3, Fkbp4,
Fkbp5, Fkbp7, Fkbp8, Fkbp9, Fktn, Flacc1, Flad1, Flcn, Flii, Flna, Flnb, Flot1, Flrt3, Flt3l, Flvcr1, Flvcr2, Flywch1, Flywch2, Fmc1, Fmn1, Fmn2, Fmnl3, Fmo1, Fmo2, Fmo5,
Fmr1, Fn1, Fn3k, Fn3krp, Fnbp1, Fnbp1l, Fnbp4, Fndc3a, Fndc3b, Fndc7, Fnip2, Fnta, Fntb, Focad, Folr1, Fos, Fosb, Fosl1, Fosl2, Foxa1, Foxa3, Foxc1, Foxc2, Foxf1, Foxj1,
Foxj2, Foxj3, Foxk1, Foxk2, Foxm1, Foxn3, Foxn4, Foxo1, Foxo3, Foxo6, Foxp1, Foxp2, Foxp4, Foxred1, Foxred2, Fpgs, Fpgt, Fra10ac1, Fras1, Frat1, Frat2, Frem1, Frg1, Frg2f1, Frk,
Frmd3, Frmd4a, Frmd4b, Frmd5, Frmd6, Frmd8, Frs2, Frs3, Fry, Fryl, Fscn1, Fsd1l, Fshb, Fst, Fstl1, Fth1, Ftl1, Fto, Ftsj1, Ftsj3, Fubp1, Fubp3, Fuca1, Fuca2, Fundc1,
Fuom, Furin, Fus, Fut10, Fut8, Fuz, Fv1, Fxr1, Fxr2, Fxyd1, Fxyd3, Fxyd4, Fyb2, Fyco1, Fyn, Fyttd1, Fzd1, Fzd10, Fzd3, Fzd4, Fzd5, Fzd6, Fzd7, Fzd8, Fzr1,
G2e3, G3bp1, G3bp2, G430095P16Rik, G6pc3, Gaa, Gab2, Gab3, Gabarap, Gabarapl1, Gabarapl2, Gabbr1, Gabpa, Gabpb1, Gabpb2, Gabra4, Gabrb1, Gabrb3, Gad2, Gadd45a, Gadd45b, Gadd45g, Gak, Gal3st4, Gale,
Galk1, Galk2, Galns, Galnt1, Galnt10, Galnt11, Galnt15, Galnt17, Galnt18, Galnt2, Galnt4, Galnt7, Galnt9, Galntl5, Galr3, Galt, Gan, Ganab, Ganc, Gapdh, Gapdhs, Gapvd1, Gar1, Garem1, Garin1b,
Garin5a, Garnl3, Garre1, Gars1, Gart, Gas1, Gas2, Gas2l3, Gas7, Gask1a, Gask1b, Gata2, Gata3, Gata3os, Gata4, Gata6, Gatad1, Gatad2a, Gatad2b, Gatc, Gatd1, Gatd3a, Gba1, Gba2, Gbe1,
Gbf1, Gbp10, Gbp11, Gbp4, Gbp5, Gbp6, Gbp7, Gbp8, Gbp9, Gca, Gcat, Gcc1, Gcc2, Gcdh, Gcfc2, Gchfr, Gck, Gclc, Gclm, Gcn1, Gcnt2, Gcsh, Gda, Gdap2, Gdf1,
Gdf5, Gdf9, Gdi2, Gdpd2, Gdpd5, Gdpgp1, Gemin2, Gemin4, Gemin5, Gemin6, Gemin7, Gemin8, Gen1, Get1, Get3, Get4, Gfm1, Gfm2, Gfod1, Gfod2, Gfpt1, Gfpt2, Gfra1, Gfus, Gga1,
Gga2, Gga3, Ggct, Ggcx, Ggnbp1, Ggnbp2, Ggps1, Ggt1, Ggt5, Ggt6, Ggt7, Ggta1, Ghdc, Ghitm, Ghr, Ghrh, Gid4, Gid8, Gigyf2, Gimap5, Gimap9, Gin1, Ginm1, Gins1, Gins2,
Gins3, Gins4, Gipc1, Gipc2, Git1, Git2, Gja1, Gjb3, Gjb4, Gjc1, Gk5, Gla, Glb1l, Glb1l2, Glcci1, Glce, Gle1, Glg1, Gli2, Gli3, Glipr1, Glipr1l1, Glipr2, Glis3, Glmn,
Glmp, Glo1, Glod4, Glra1, Glrx, Glrx3, Glrx5, Gls, Gls2, Glt28d2, Glt8d1, Glt8d2, Gltp, Glud1, Glul, Glyr1, Gm10032, Gm10190, Gm10277, Gm10309, Gm10382, Gm10392, Gm10447, Gm10549, Gm10642,
Gm10643, Gm10699, Gm10715, Gm10717, Gm10720, Gm10722, Gm10754, Gm10762, Gm10778, Gm10840, Gm10941, Gm10974, Gm11042, Gm11060, Gm11096, Gm11146, Gm11175, Gm11992, Gm12185, Gm13278, Gm13889, Gm14137, Gm14862, Gm15737, Gm16253
